telomere formation via telomerase
Canis lupus familiaris, Gene Ontology annotations

A cellular process that results in the formation of a telomere at a non-telomeric double-stranded DNA end that involves the activity of a telomerase enzyme.

Identifier: GO:0032203
Parent terms: is a telomere assembly
Aspect: biological process
Evidence codes: IEA electronic annotation

Genes annotated directly (1):
- WRAP53 (WD repeat containing antisense to TP53): involved in, IEA
